microRNA set: ISG20L2
Species: Homo sapiens
Database: miEAA, NPInter precursor

microRNAs (3):
hsa-mir-107 hsa-mir-222 hsa-mir-6838
